# Lower mesodermal defects sequence

Organism: Homo sapiens
Source: Enrichr library Rare Diseases AutoRIF Gene Lists
Set type: genes associated with a disease
Resource: https://amp.pharm.mssm.edu/geneshot/

Genes (16):
DLX2 DLX3 EDN1 EPHA3 GSC HOXB8 HOXC8 HOXD8 HSPB7 LEFTY1 LEFTY2 NODAL PITX2 POLE PRRT2 SHH
